GO term: transaminase activity
Species: Bos taurus
Database: Gene Ontology annotations
Description: Catalysis of the transfer of an amino group to an acceptor, usually a 2-oxo acid.
Identifier: GO:0008483
Synonyms: aminotransferase activity
Parent terms: is a transferase activity, transferring nitrogenous groups
Child terms with annotated genes: L-ornithine transaminase activity (1); O-phospho-L-serine:2-oxoglutarate transaminase activity (1); L-kynurenine:2-oxoglutarate transaminase activity (6); 4-aminobutyrate:2-oxoglutarate transaminase activity (1); (S)-3-amino-2-methylpropionate:2-oxoglutarate transaminase activity (1); (R)-3-amino-2-methylpropionate:pyruvate transaminase activity (1); L-kynurenine:glyoxylate transaminase activity (4); L-2-aminoadipate:2-oxoglutarate transaminase activity (2); (2S)-2-aminobutanoate:2-oxoglutarate transaminase activity (1); amino acid transaminase activity (19)
Aspect: molecular function
Evidence codes: IBA biological aspect of ancestor; IEA electronic annotation

Genes annotated directly (1):
- ACCS (1-aminocyclopropane-1-carboxylate synthase homolog (inactive)): enables, IBA

Genes annotated directly: enables, IEA (9):
A0AAA9S9L4, AADAT, GOT1, GOT1L1, GOT2, GPT, GPT2, OAT, TAT

Further genes annotated to more specific terms (15):
- LOC104968656 (kynurenine--oxoglutarate transaminase 1)
- GFPT1 (glutamine--fructose-6-phosphate transaminase 1)
- BCAT2 (branched chain amino acid transaminase 2)
- ABAT (4-aminobutyrate aminotransferase)
- BCAT1 (branched chain amino acid transaminase 1)
- LOC785193 (branched-chain-amino-acid aminotransferase, cytosolic-like)
- GFPT2 (glutamine-fructose-6-phosphate transaminase 2)
- A0AAF6YGX9
- KYAT1 (kynurenine aminotransferase 1)
- AGXT2 (alanine--glyoxylate aminotransferase 2)
- PSAT1 (phosphoserine aminotransferase 1)
- KYAT3 (kynurenine aminotransferase 3)
- CISD1 (CDGSH iron sulfur domain 1)
- AGXT (alanine--glyoxylate aminotransferase)
- MGAT4A (alpha-1,3-mannosyl-glycoprotein 4-beta-N-acetylglucosaminyltransferase A)
